Transcription factor: CG15295 (uncharacterized protein)
Species: Drosophila melanogaster
Database: TFLink, small- and large-scale evidence

Targets (40):
Sox102F CG1635 CG10376 Acsf2 CHMP2B ATPsynbeta RpL18A Hexo2 Lon CG10343 Tcs5 CG11076 Zip102B Sarm Gapdh2 Bdp1 PIG-F HmgZ CG6565 gw Rnf11 RpS3A MESR4 CG18549 ph-d-RB
Pex11 Slip1 isoQC E(z) CG8320 lgs Eno mRpL23 Shc PIP4K MESR4-RB CG7330 ph-d Rrp40 CG17778
